Regulation of beta-cell development
Homo sapiens, Harmonizome dataset Reactome Pathways 2024

Link: https://reactome.org/PathwayBrowser/#/R-HSA-186712
Set type: pathway
Association: protein-pathway associations from curated pathways
Measurement: association by literature curation

Genes (42):
- CREBBP (CREB binding lysine acetyltransferase)
- MAFA (MAF bZIP transcription factor A)
- FGF10 (fibroblast growth factor 10)
- ONECUT1 (one cut homeobox 1)
- INSM1 (INSM transcriptional repressor 1)
- INS (insulin)
- NEUROG3 (neurogenin 3)
- MAML2 (mastermind like transcriptional coactivator 2)
- HES1 (hes family bHLH transcription factor 1)
- NKX6-1 (NK6 homeobox 1)
- FOXO1 (forkhead box O1)
- KAT2B (lysine acetyltransferase 2B)
- RFX6 (regulatory factor X6)
- PAX6 (paired box 6)
- AKT1 (AKT serine/threonine kinase 1)
- MAML1 (mastermind like transcriptional coactivator 1)
- MAML3 (mastermind like transcriptional coactivator 3)
- IAPP (islet amyloid polypeptide)
- FOXA3 (forkhead box A3)
- RBPJ (recombination signal binding protein for immunoglobulin kappa J region)
- HNF1B (HNF1 homeobox B)
- AKT3 (AKT serine/threonine kinase 3)
- PKLR (pyruvate kinase L/R)
- SNW1 (SNW domain containing 1)
- HNF4G (hepatocyte nuclear factor 4 gamma)
- AKT2 (AKT serine/threonine kinase 2)
- KAT2A (lysine acetyltransferase 2A)
- NEUROD1 (neuronal differentiation 1)
- FOXA2 (forkhead box A2)
- NR5A2 (nuclear receptor subfamily 5 group A member 2)
- PAX4 (paired box 4)
- MAMLD1 (mastermind like domain containing 1)
- PDX1 (pancreatic and duodenal homeobox 1)
- PTF1A (pancreas associated transcription factor 1a)
- SLC2A2 (solute carrier family 2 member 2)
- HNF4A (hepatocyte nuclear factor 4 alpha)
- ONECUT3 (one cut homeobox 3)
- GCK (glucokinase)
- NOTCH1 (notch receptor 1)
- HNF1A (HNF1 homeobox A)
- NKX2-2 (NK2 homeobox 2)
- EP300 (EP300 lysine acetyltransferase)
